# Schizencephaly

Organism: Rattus norvegicus
Source: Rat Genome Database disease ontology annotations
Evidence codes: ISO sequence orthology

Cortical malformations characterized by grey matter-lined cleft or cyst that extends from the EPENDYMA often to the PIA MATER outer surface. The grey matter that lines the cleft is often POLYMICROGYRIA. It is associated with developmental delay, motor disturbance and seizures. Some patients with schizencephaly have mutations in the EMX2, SIX3, or SHH genes.

Genes annotated directly (11):
- Atad3a (ATPase family, AAA domain containing 3A): ISO from ClinVar
- Col4a1 (collagen type IV alpha 1 chain): ISO from ClinVar PMID:17078022; ISO from CTD PMID:23225343
- Col4a2 (collagen type IV alpha 2 chain): ISO from ClinVar PMID:22209247
- Crebbp (CREB binding lysine acetyltransferase): ISO from ClinVar PMID:25741868
- Ehmt1 (euchromatic histone lysine methyltransferase 1): ISO from ClinVar PMID:25741868
- Emx2 (empty spiracles homeobox 2): ISO from CTD; ISO from ClinVar; ISO from OMIM
- Hivep2 (HIVEP zinc finger 2): ISO from ClinVar PMID:25741868
- Ints6 (integrator complex subunit 6): ISO from ClinVar PMID:25741868
- Shh (sonic hedgehog signaling molecule): ISO from ClinVar PMID:10556296
- Six3 (SIX homeobox 3): ISO from CTD; ISO from OMIM; ISO from ClinVar PMID:25741868
- Trio (trio Rho guanine nucleotide exchange factor): ISO from ClinVar PMID:25741868

Identifier: DOID:9006637
Synonyms: EMX2-RELATED DISORDER; familial schizencephaly; Schizencephalic Cleft; schizencephalic clefts; Schizencephalic Cyst; schizencephalic cysts
Parent terms: is a complex cortical dysplasia with other brain malformations; is a Malformations of Cortical Development, Group III
